Set: PMC4627227-oncotarget-06-17938-s002.xlsx-SEN Treated Down Only-Gene Symbol
Species: Homo sapiens
Database: Enrichr library Rummagene signatures
Study: PMC4627227
Set type: gene sets mined from supplementary tables of open-access papers
Resource: https://rummagene.com/

Labelled down (1630):
CEACAM5, IQGAP3, SPECC1L, ADAM33, DPY30, MPDU1, OAF, QRSL1, KNSTRN, OLFML2B, DYNC2I2, ALDH3B1, H2AJ, HROB, METTL17, NRK, SLIT2, ISG15, RPLP1, ECT2, PIF1, DARS2, SEMA6D, STOML2, CDCA3,
SEC61B, MEF2C, NUDT16L1, KIF4B, PRR11, ATP5F1B, ARHGAP23, EED, PLPP7, ACKR4, GGT5, DGCR6L, MAPKAP1, MCM2, HAUS8, MED9, LRIG3, TRAF2, PSMB6, ARPIN, NAPA, CHMP6, ODF2, KRTAP1-4, HDAC9,
TPM4, H4C2, KIF23, LCOR, PDCD11, EMP2, ASPM, EIF3G, ZNF22, RBM47, TRIM14, NOAZFP, DRP2, IMPDH2, COL18A1, U2AF1, TCF21, RPSA2, AGK, DOC2A, POC1A, TUBG1, TREX1, SPC25, ZNF865,
NUBPL, RAB34, MRPL36, TACC3, ALYREF, TPK1, CDC42EP3, SRI, NDUFB6, FBLN1, DHODH, KARS1, SPAG5, NPHP1, MAPK12, ACP5, GPX1, TACO1, GBP1, DHRS4L1, RSAD1, RPL9, NAT10, TK1, DPM2,
PDCD5, ARL6IP1, RPS27L, MCM5, SPIDR, CDCA7L, EN1, COA4, HSPD1, UQCRC2, SPOUT1, NAE1, UTP20, PDF, ZFP36, RPL27A, TOMM5, PRSS12, ANKRD50, ZWILCH, ABCB7, HNRNPA1L3, AARS2, CNTRL, ANKRD39,
SCAMP3, PRPS1, IMP4, DNM1L, CTPS2, LMNB1, PKIG, TNFRSF12A, RAB40B, DOP1B, MCRIP1, NOPCHAP1, DRG1, MRPL14, DBF4, PSG6, AKR1C2, INTS12, SYDE1, REEP4, ELFN1, LRRC8A, RITA1, HMGB2, RBMS3,
LAMTOR1, TIAM2, C1RL, RPS4X, SDHAF3, TLE4, CLEC14A, LYRM4, KIF20A, TMA16, IPO11, MCF2L, HAUS1, UBQLN4, RASIP1, ERCC6L, TMEM141, RPS26P11, MED22, AGO1, UHRF1, RNF26, BRD7, MRPL12, H4C15,
EXOSC2, PLEKHA4, VAMP5, KPNA2, PTGES3L-AARSD1, ITGA4, PTPA, GSTK1, NAPRT, NME2, CCNB2, RAD23A, LACTB2, MAD2L1, ARGLU1, CHAF1B, EIF3I, TUBA1B, RPL4, PCYT2, POLA2, PRPF19, FAM53A, CYB5B, ALPK2,
RILP, MYO1E, RPL32, REXO4, FLT1, MED16, ACYP1, MYO19, TNFAIP1, TRAK1, PSMC2, PRXL2C, PABPC4L, FLOT1, METTL4, SULF1, UBA7, PRKDC, BICD2, HSD17B14, HMBS, UBAP2L, LY6K, SUV39H1, POLR2E,
EXTL3, POLR1A, NUF2, RPS3, RAB9A, PYCR3, THBS2, SYNCRIP, ANAPC1, CPT1A, PDGFRA, CTSC, MRPL38, NCAPD2, GMNC, AP4M1, H2AZ2, C5, MYL6, CENPE, APOBEC3D, SURF6, CENPH, CCN1, PALM2AKAP2,
PPM1F, ATP5F1A, TSPAN10, MTCL2, RAB3IL1, MIGA2, CUL4B, TRPV2, ESPL1, HES7, TAGLN2, DSEL, CLEC11A, CCT7, TSSK3, APTX, DTYMK, TFDP1, CDPF1, RFC3, GBP2, ZNF526, LYPLA2, RPL13A, BBC3,
NUP93, RPUSD3, UQCC5, APOBEC3H, ATAD2, GNG11, NAP1L4, DALRD3, H2AC20, ETS1, GDF5, PREX1, XYLT2, KIAA1755, FDX2, SLC50A1, TNFRSF14, CADPS, POLQ, RPS6KA2, THAP3, PMM1, PTGER2, SNRPC, MRPS11,
RPLP2, CSE1L, GALT, NME4, PLEKHG4, STMN3, MBLAC2, BAK1, FARSB, ACADS, CDK2, RNH1, PEAR1, NEDD4L, RFC2, SPC24, BCL7C, NAXE, TMEM220, CDC42EP1, PEX16, APOL2, PSG4, AK1, MRE11,
APEX2, INPP5E, MMP3, MCM4, RPL12, GTF3C5, NOL11, TTF2, TRIM59, APOL1, TUBB2B, RBPMS, PMF1-BGLAP, NCBP1, RPL23A, THSD1, EIF3L, HAS2, ALDH16A1, BRAT1, NHP2, BCAR3, USP40, JPH2, AURKAIP1,
CORO2A, NOC2L, MRPL11, RPL13, KIFC1, IFITM1, CHEK1, ORC3, ARHGAP11A, PEPD, CDC25C, DEPDC1, CDKN1A, CCNA2, WASHC5, TAF6, ACTC1, ZNF780A, AXL, AKR1C4, ZNF496, KITLG, RPS6KA4, PSRC1, PPP1R11,
NOP53, NOP58, S1PR1, MRPS34, CCT6A, WDR13, SF3B3, HS1BP3, TCF7L1, FBXW5, TEAD4, PTRH2, MT1X, SCFD2, DRG2, TCEAL7, SKA1, MRPS15, NUP188, PIGQ, RNASEH2A, SLC43A3, IL15RA, CPNE2, SCRG1,
PAFAH1B3, HELLS, MAPKBP1, BDH2, NDRG4, CMC1, PENK, ISOC2, DCTPP1, SMARCA1, HECW2, H4C6, NME2P1, RFWD3, JPT1, NDUFA7, DHX8, NICN1, B3GALT2, CAD, EIF3E, PHB2, SGK1, CABLES1, CPNE8,
THSD4, MFRP, SYPL2, NEURL1B, RIPOR1, ITPA, CEP78, RPL22L1, GINS1, TAP1, GSDMD, PLIN3, MDH2, MTHFD1, TRMT2B, NF2, NACC2, IFITM3, CITED2, IFI27L2, ZFHX4, MAPRE2, BEX3, ARNT2, TWIST1,
LRFN4, TMEM177, PLCE1, KRTAP1-1, MCTS1, PPP1R35, EMILIN2, TSPO, CDC45, AMD1, MRPL53, MGAM, STEAP3, GTF2H3, RTN4IP1, UBA3, NR2F2, SMIM29, EID2, ANP32B, CISD3, BLVRA, ATP6V1F, MRPL16, BORCS8,
TBL1X, H2AZ1, NDUFAF8, H1-5, LGALS3BP, CENPN, EXOSC6, WDR5, MCM3, LITAF, KAZN, SLC37A2, CNOT11, PDHA1, XRCC3, RPS6, SAT2, TUBB2A, HSP90AB1, SLC19A1, MRPL20, EIF3K, GALNT5, OAT, IFITM2,
EVA1A, KLF7, ACTA1, FILIP1L, C1R, CWF19L1, STIL, METTL1, PMAIP1, YY1AP1, HMGB1, DENND2B, PRRX2, RPL18A, WDR4, TNC, PIMREG, NEK6, CUTA, CHAF1A, TRIM34, MRPL30, RACGAP1, NIP7, NREP,
PMF1, CNDP2, TLN2, NCAPH, GAS2L1, FAT3, ARPC4, SERPINF1, PSMD5, TANGO6, GABARAP, GLO1, CISH, ILF3, CKS2, ANAPC13, HSD17B10, MCM10, ZNF574, PSME3, SIRT6, PLPP3, APOBEC3F, VASP, MRPL21,
ALDH1A3, CDT1, BLVRB, SSH3, GCDH, GAPDHS, H3C14, TLNRD1, PPA2, SUSD2, FAR2, BASP1, AKAP12, CDC14B, BUB3, PSMA6, PARP10, PLK4, MGMT, IFI27L1, TRIM58, ANAPC10, STRBP, H2BC5, CEACAM6,
RPL7, CAVIN3, MEX3D, PI4KA, NDUFV2, TENT5B, KCTD20, KIF4A, HNRNPA1L2, CENPM, ATP5PD, RPL36, KNTC1, ZGPAT, EWSR1, TNS2, TMPO, CPXM2, HACL2, TKT, TOMM6, STX18, UBE2T, NUP133, MAGEC2,
CDKN2C, RELN, SV2A, KIF11, SSRP1, ANK1, DEPTOR, TRIP13, CDCA7, RPL24, CFL2, CMC2, TIMM13, RRP9, DLGAP5, POLR2L, PRKAA1, TEAD2, FOSL1, NQO1, TOMM22, TEX10, HJURP, TRIM17, RHOD,
LTBR, EEFSEC, UTP18, H2AC8, TRIM68, B4GALT3, FANCC, RBM45, FEN1, RUSC1, DYNLT1, FLAD1, H2BC13, ANXA11, GINS2, NUP85, RPS23, CENPO, RAMP1, GNB3, TBC1D31, HARS2, MOV10, PSMB9, BRIP1,
LAYN, MRPL23, ACTA2, SHCBP1, TTYH3, RBM12, CCDC24, CCT2, CCHCR1, NPRL3, RGMB, CACTIN, DHRS4L2, BANF1, VPS25, DUSP14, PARPBP, LCORL, ALPL, NUSAP1, HNRNPL, EIF3F, ANLN, PSMC3, SPSB2,
SNAI2, NPR1, MIEN1, FZD2, MRPL24, MDN1, RPL11, ITGA1, EHHADH, SUSD3, GJC1, WTIP, CBY1, SMIM11, FAM13C, PRKY, CD2BP2, MVD, TRMT112, TAP2, IRAG1, ARPC5L, ATP5MC1, SFSWAP, WDR62,
SAMD12, URM1, PMVK, ESCO2, APOBEC3B, NTNG1, ZNF341, PLK1, CFL1, H2AC4, ACTR1A, PSMB3, DHX16, GREM1, S100A3, EIF5A, RWDD1, EXOSC7, TROAP, COX16, RABEPK, MRPL33, VTI1B, SYNC, MRPL55,
SLC25A22, CYB5A, FASTKD2, RHCE, CENPI, RAD51D, NXN, WDFY1, GFOD1, CLSPN, SMAD3, RPS2, PRKAB1, PPP1R14B, ACTG1, MAP3K20, CBX6, NOL6, CROCC, C1QBP, ALDH1B1, PRC1, HMOX2, GRK5, URB1,
KHSRP, MELK, RPS9, METTL13, GALNT15, GFUS, RAD51, HNRNPD, PTTG2, CALM3, ZNF618, TMEM203, SKA3, MRPL41, PIERCE1, CNN2, HACD4, MYOF, MMP12, RPL28, NASP, ARMC9, CEP89, ADH5, EVA1B,
RBM14, ASB6, FRMD3, HMMR, GMNN, SAE1, ATAD5, EXOSC5, BPNT1, CDC14C, ANKRD33B, SYNJ2BP, ADGRD1, MC1R, DIMT1, CCDC86, ALAD, WNK4, UNK, PRKX, DNAJC30, CCDC167, AMBRA1, CNN1, SSH1,
TSC1, RAD54B, EEF1B2, GASK1B, CINP, CDK1, CLPB, HAND2, EXO1, HNRNPR, AKR1C3, EFTUD2, PSMB5, ABCB9, SHISA5, FPGS, SMAP2, DIAPH3, ZNF420, CTSL, SLC25A40, RALGPS2, GAS2L3, PRELID1, METTL27,
ACOT2, HOXC11, SLC27A5, RABL6, H2AX, WDR18, PSME2, ATP5MJ, PHACTR4, H4C12, RPL19, HSP90AB3P, TTC38, GET3, ZNF512, BORA, RPSA, ARHGDIA, MRFAP1L1, TOMM34, CDC42, AK5, TTK, TRIM21, MAP3K1,
POLH, USP13, PBK, FUS, CAMK1G, SACK1D, PDCL3, PSMA7, GUF1, RPL6, PAGR1, SLC35A4, BUD13, LAMA3, SSTR1, TRPC4, PSMA5, TYMS, DGLUCY, SLC25A3, SIRT5, CNKSR3, H2AC12, SHC4, SELENOH,
H3-5, GLUL, CCT5, SUGP2, NNT, NCAPG, ERAL1, RRP7A, MMP1, LDB2, CYTH3, PYCR2, CCDC88A, KHDC1, EEF1G, RPL36A, APEX1, DAPK3, PTX3, NDC1, CTDNEP1, TDP1, PGAP3, CIP2A, TRAIP,
MRPL57, CCDC85A, CENPA, CCND3, DUS2, RBM14-RBM4, PGGHG, TMCO4, RPS8, ANKRD34A, FUBP1, TADA3, SGO2, GBP3, MEST, SFRP1, CTF1, RAB40A, PSG8, CCBE1, AOX1, H4C16, NFIA, LRRC20, SHROOM3,
SPOCD1, SNRPD2, PHYHD1, USP1, SSNA1, CENPW, TCEAL8, UBL5, ZWINT, CLN6, SIVA1, OXCT1, RPS14, VRK3, H2AC7, QPRT, TMEM39B, MYBL2, TRHDE, ASF1B, FBLIM1, LRRK1, E2F4, GPSM3, NCAPD3,
GNPDA1, ANXA10, XTBD1, DPM3, FKTN, STMN1, RPUSD4, SHF, TPX2, RPL31, PSG1, CEACAM1, MLX, PTPN22, ATP5ME, MMP17, CACNB1, DHRS4, CDK5RAP1, ANAPC7, PTCD2, MAPKAPK3, ACOT1, ITFG2, STOM,
FANCD2, COPS9, ADAMTS3, TPM2, CALD1, MED30, DMAC1, RPLP0P6, ZIC1, HYI, NME1-NME2, AURKB, H3C13, PIGC, DHRS11, PIGU, DMAC2, PDHB, ARMCX1, FSCN1, LAS1L, NTMT1, CYB5R4, AJAP1, RCE1,
NR3C2, SRF, RBM48, RAD51AP1, MRPS27, SERPINB9, SFPQ, COLEC12, TMSB4X, H4C4, ATN1, TUBB, HMG20B, FAT4, ARMC6, RANGAP1, PCLAF, SLC25A10, SUCLG2, CARS2, H4C3, METTL3, EGFR, ABCC9, CSTF2,
METTL18, PSMD1, CKAP2, TOP2A, ABCE1, PFKM, HNRNPA2B1, MYO1F, TRIP6, CKAP2L, BCAS2, SUOX, PMPCA, SNRPA, MAPKAPK2, DDX49, PCSK7, HIGD2A, RAC3, MDK, TEDC2, EIF5AL1, SLC25A5, LRRC2, LAMA4,
AHRR, FRY, DNAJC17, CCDC85B, LARS2, CCDC71L, CYP26B1, RGN, COMMD1, MAGOH, XRCC5, HPS1, NAA38, NONO, TUBA1C, CEP128, COPS5, HSPB2, FRMD6, TFDP3, MRPL27, CTSV, H3C15, VPS72, DES,
CEP41, ZNF629, MAP3K14, DDX39A, CASP8, TIPE1, CDCA8, GINS4, BZW2, FBXL18, MCM7, HNRNPA1, NANS, SH2D5, RAB40AL, ELOVL1, PHB1, ELN, METRN, RRM2, SSB, NLE1, GPC6, SNF8, VAT1L,
MAZ, TMEM256, RUVBL2, NMB, TRUB2, CHN1, LMOD1, UBE2C, DNAJC11, RPL26, TNFRSF1B, MRPL4, GRWD1, CDH24, FOXRED2, PTCH2, SIGIRR, POLE4, EEF1D, EIF4A1, SKP2, NUP155, CABP7, TBL1Y, PLEKHG2,
RPS16, KHDC1L, FGF7, MT2A, TNFRSF11B, UTP15, CLIP3, CARD10, ENG, PISD, HAUS4, AP2S1, RPS26, POGLUT3, PAF1, MED13L, NEK2, TUBB4B, TAGLN, RPL22, SDSL, MRPL51, ERCC2, PLA2G5, TUBB3,
DUS3L, PPARG, SH3BP4, FBL, PCOLCE, EGLN2, SDC4, TSEN54, ZMAT5, SNRPB2, G3BP1, ARL4C, SERBP1, MRFAP1, DCTN2, H4C13, RAB4B, MKI67, DCLRE1B, PSMD13, STING1, ASAP1, CEP55, CCT4, NCS1,
CDCA2, STK36, BDNF, IFT81, RAB32, AARSD1, CYCS, GALK1, DENND6A, ACY1, IL1R1, CCNJ, PEG10, FLYWCH2, KLHDC8B, KRT33A, GRK6, GRHPR, IKBKE, ACOT9, PSTPIP2, CPEB2, IL7R, HNRNPM, MRTO4,
SKA2, UTP14A, NDUFAB1, TGFB1I1, RHD, COPS6, GATB, RPS15, COA7, STAB1, PFDN1, AFG3L2, ATP5F1C, UBAP2, TICAM1, SEPSECS, KIF18B, EHMT1, TPM3, STARD3NL, EPHB4, ASIC1, DDX39B, PHF2, ATP5MC3,
IFI27, PFAS, UQCR10, CIT, OAS3, TTC1, IER5, TELO2, ST6GALNAC4, SZRD1, PSMG4, POLR1B, ZNF607, NAV2, PARP3, RPL18, RPF2, MRPL52, LSM2, SLC16A7, HIGD2B, CYC1, PNPT1, TAF5L, PRAG1,
SOD3, VILL, RPS18, LMNA, KIF14, MED7, DAB2IP, CFAP418, TMTC4, CCS, CD248, RRP15, HPF1, H4C9, BCS1L, IRAK3, RAD18, FAHD2A, SLC5A6, KIF17, KLF16, PRR16, LDHB, MICOS13, FAM228B,
CD109, SF3B4, PSMD9, DKK1, FES, STAT1, SAMD3, NOSIP, GAMT, PRPS2, DLX1, UCK1, RGS20, LSM4, AHCY, NEDD9, ZNF703, PCDH18, CCAR2, APOBEC3G, COX8A, HNRNPF, NEDD8, AURKA, CHCHD3,
CCNB1, EIF6, TXN2, BNC2, MSTO1, SARS2, YWHAE, STEAP1, KIF2C, ANKRD29, FOXF1, INTS11, PLPP6, OXTR, CCL2, HINT2, MAMSTR, CDKN3, NDUFV1, PHACTR2, AEN, GALE, ADCY3, AKR1C1, FAH,
MCCC2, KNL1, TMEM97, KLHL22, CDCA5, NOP16, GSTCD, RUVBL1, RPL34, SPHK1, RRP36, KRTAP1-3, CPS1, S1PR3, UBE2S, HMGA1, GALNT6, TANC1, MRPS18A, GLI3, CEACAM7, FBN2, NUP214, ILK, SERPINH1,
TBL3, GSTO1, ANAPC2, PSMG3, MRGPRF, TMEM107, MRPL50, LMNB2, MEIS1, BUB1B, POLE3, TMA7, BRCA2, THOP1, PARP1, WDR6, SLC27A4, DCTN6, CSNK1G1, ZNF7, VPS9D1, ZNF462, RAB3D, CLDN11, ALG8,
RPL5, CEMIP, ATP5PB, SLC7A14, PIP5K1A, LRRC59, LSM7, USP10, FAHD2B, BCHE, ANKRD13C, MED11, CLIC1, PHF5A, MRPL9, TRMT2A, SNRPD1, C1QTNF5, TMEM160, KIF22, CCDC28B, ADGRA2, EIF2D, ANKRD52, ESRRA,
RPS5, MYL9, PA2G4, ABHD17B, STRN4, BAIAP2L2, CPNE7, KIT, NEMP2, INTS13, MRRF, CS, CAMKMT, NDUFB7, MATCAP2, TCF19, SMARCB1, ZNF239, CYRIA, STMN2, SELENBP1, KIF15, GEMIN5, DTL, CALHM5,
HECTD3, ZNF473, NCAPG2, NPM3, CTTN, PTBP1, ESD, BOLA2, TUBB6, ARHGAP31, PSG7, TUBA1A, PHLDB2, STAP2, DTD2, NUAK2, NARS2, BOLA1, UGCG, DNMT1, POLR1F, NRM, PPT1, ELFN2, ZSWIM7,
RPL39L, ILF2, H4C5, KCNK2, KIFC3, PDE7B, SYNE2, COX7C, MEN1, MTFR1L, MRPS18B, TALDO1, ADAMTS2, PDLIM2, FBXL12, NIBAN1, ENPP2, HNRNPK, NDUFS8, RANBP1, TCF7, HYLS1, FIGNL1, SIRT2, HERC4,
KIF18A, SNRPB, RFK, TUBB4A, FOXM1, MCM8, PCGF2, TXNRD2, GPX7, NDUFA3, IFI35, RPL26L1, MRPS12, PLEKHH2, EPS8, MYL6B, H4C11, BOLA2B, KCND2, NPM1, DGCR6, HSPBP1, BAG2, ATP8B1, ANO4,
PHETA2, YJU2, ODAD2, ORC6, PCNA, BUB1, ZNF688, NIPSNAP1, CCDC15, GDI2, RRP7BP, COQ4, H2AC21, TMEM119, CENPF, NOX4, COG4, NDUFA10, H3-3A, SLC25A24, OSR1, POLR1H, ELP1, SSR2, FGF5,
CENPT, GBGT1, CLN3, COX6B1, RFC4, UBE2L6, SPATC1L, NAT14, RFXANK, RPS13, OLFML3, PRR13, KYAT1, FKBP15, UTP14C, RPL15, DAZAP1, PNKD, APEH, MB21D2, CNOT9, UBAC1, PTMS, TMA7B, RPS7,
H4C14, RPLP0, SUPT3H, ZDHHC12, ABT1, H4C8, TMEM171, CYSTM1, PINLYP, PSMB8, NPTX1, NEFL, KRTAP1-5, GSS, EML4, FGF2, RACK1, PDGFA, ADSL, GON4L, ZNHIT2, HYAL2, ARHGAP1, H4C1, CDK4,
OSGEP, RPA2, LZTS1, NSD2, SLC39A1, RPL10A, TIMM17B, AMOTL2, WDR55, LAP3, PTTG1, SLC35D4, PSG9, MUS81, PHF19, RBM10, RASSF3, SPAG7, ENOX2, OSTF1, NDC80, MPG, CRACR2A, SRRM1, RPL3,
THBD, PARP9, CDC20, PSG3, STEAP1B, RRM1, ZNF367, TRA2B, MRPL40, KLHL20, RPL7A, BIRC5, CUEDC2, WDR77, GOT2, ARID3A, CDC25B, PTTG3P, SF3B5, FDXR, PRIM2, LAMB1, H3C2, PSMB7, NEIL3,
SNRPF, TRIM65, PRRC2A, CEBPD, HOXC8
